Organism: Xenopus tropicalis
Source: Alliance of Genome Resources disease annotations
Evidence codes: IEA electronic annotation

Associated genes (1):
- tcf3 (transcription factor 3): implicated via orthology, IEA based on TCF3 (Hsa)

Disease: agammaglobulinemia 8A
An agammaglobulinemia that has material basis in heterozygous dominant-negative mutation in the TCF3 gene on chromosome 19p13.
Identifier: DOID:0081140
Synonyms: agammaglobulinemia 8A, autosomal dominant; agammaglobulinemia 8, autosomal dominant; agammaglobulinemia, autosomal dominant, due to TCF3 defect; AGM8A
Parent terms: is a autosomal dominant disease; is a Agammaglobulinemia 8
